GO term: opsonin binding
Species: Gallus gallus
Database: Gene Ontology annotations
Description: Binding to an opsonin, such as a complement component or antibody, deposited on the surface of a bacteria, virus, immune complex, or other particulate material.
Identifier: GO:0001846
Parent terms: is a protein binding
Child terms with annotated genes: complement component C1q complex binding (7); complement component C3b binding (2); complement component C4b binding (1)
Aspect: molecular function
Evidence codes: IEA electronic annotation

Genes annotated directly (1):
- ITGAV (integrin subunit alpha V): contributes to, IEA

Further genes annotated to more specific terms (10):
C1QBP MASP2 CALR CRPL1 A0A8V0YZH6 CRPL2 CFH CD93 MEGF10 PTX3
